interleukin-2 receptor complex
Gallus gallus, Gene Ontology annotations

A protein complex that binds interleukin-2; comprises alpha, beta, and gamma subunits.

Identifier: GO:0005893
Synonyms: IL-2 receptor complex
Parent terms: is a plasma membrane signaling receptor complex
Aspect: cellular component
Evidence codes: IEA electronic annotation

Genes annotated directly (1):
- IL2RB (interleukin 2 receptor subunit beta): part of, IEA
